Organism: Rattus norvegicus
Source: Gene Ontology annotations
Aspect: molecular function
Evidence codes: IBA biological aspect of ancestor; ISO sequence orthology

Genes annotated directly (1):
- Zbp1: enables, IBA; ISO

GO term: left-handed Z-DNA binding
Binding to DNA in the Z form, i.e. a left-handed helix in which the phosphate backbone zigzags.
Identifier: GO:0003692
Parent terms: is a double-stranded DNA binding
